TNFSF4 (Homo sapiens): relations recorded in curated interaction databases

TNFSF4 interacts with ATOH1 (IntAct) [PMID 33179750]; BNC1 (IntAct) [PMID 33179750]; ELK1 (IntAct) [PMID 33179750]; ELK4 (IntAct) [PMID 33179750]; ETV1 (IntAct) [PMID 33179750]; GABPA (IntAct) [PMID 33179750]; GFI1 (IntAct) [PMID 33179750]; GFI1B (IntAct) [PMID 33179750]; GRHL2 (IntAct) [PMID 33179750]; GRHL3 (IntAct) [PMID 33179750]; HOXD10 (IntAct) [PMID 33179750]; IRX5 (IntAct) [PMID 33179750]; LEF1 (IntAct) [PMID 33179750]; MAFG (IntAct) [PMID 33179750]; PROX1 (IntAct) [PMID 33179750]; SMAD4 (IntAct) [PMID 33179750]; SOX14 (IntAct) [PMID 33179750]; TBX5 (IntAct) [PMID 33179750]; TCF7L2 (IntAct) [PMID 33179750]; TGIF1 (IntAct) [PMID 33179750]; TNFRSF4 (IntAct/DIP) [PMID 8076595, 16905106]; TRAF2 (HPRD) [PMID 9418902]; ZNF710 (IntAct) [PMID 33179750].